Gene list: ATPase coupled ion transmembrane transporter activity (GO:0042625)
Species: Saccharomyces cerevisiae
Database: YeastEnrichr library GO Molecular Function 2018
Set type: genes annotated to a Gene Ontology molecular function

Genes (10):
YPK9, SPF1, ENA2, CCC2, ENA5, PMC1, VMA7, NEO1, VMA9, DNF1
